Noonan syndrome 6
Drosophila melanogaster, Alliance of Genome Resources disease annotations

A Noonan syndrome that has material basis in heterozygous mutation in the NRAS gene on chromosome 1p13.

Identifier: DOID:0060584
Synonyms: NS6
Parent terms: is a autosomal dominant disease; is a Noonan syndrome
Evidence codes: IEA electronic annotation

Associated genes (1):
- Ras85D (Ras oncogene at 85D): implicated via orthology, IEA based on NRAS (Hsa)
